Organism: Homo sapiens
Source: miEAA, NPInter mature

microRNAs (20):
hsa-miR-573, hsa-miR-3133, hsa-miR-616-3p, hsa-miR-502-3p, hsa-miR-548b-3p, hsa-miR-4301, hsa-miR-4253, hsa-miR-1262, hsa-miR-1912-3p, hsa-miR-373-3p, hsa-miR-1255a, hsa-miR-1183, hsa-miR-583, hsa-miR-3130-3p, hsa-miR-1255b-5p, hsa-miR-186-3p, hsa-miR-877-3p, hsa-miR-22-3p, hsa-miR-194-3p, hsa-miR-4286

microRNA set: WLS
